regulation of protein phosphorylation
Homo sapiens, Harmonizome dataset GO Biological Process Annotations 2015

Any process that modulates the frequency, rate or extent of addition of phosphate groups into an amino acid in a protein. (Gene Ontology, GO_0001932)

Link: http://amigo.geneontology.org/amigo/term/GO:0001932
Set type: biological process

Genes (1012):
EIF2AK1, EPO, CDK12, PRKRIP1, TRIM27, INHBB, MAPK8IP3, MAP2K4, RAP2B, TNXB, CEP43, MACROH2A1, TWF1, MAP3K12, CCDC88C, KISS1R, PRLR, PYCARD, TRAF6, IL6R, RIPK1, ELP3, BMPR2, ERCC6, DIRAS2,
KAT2B, EFNA5, SPRED2, PPP1R1C, FCER1A, ADORA2B, EREG, FGF13, GDF5, HERPUD1, PDE6G, GDF6, IL1RN, PRKACG, MOS, TRAF2, PRKAR1B, CD300A, EXTL3, CLU, PRKAR2A, CENPE, STK11, SRCIN1, CDK5RAP1,
CDKN1C, TERF2IP, TNFSF15, NOD1, ADCY4, HRAS, LEFTY1, EZH2, PLA2G1B, MLXIPL, PDCD10, GSTP1, EFNA1, SOD1, TRIB2, INHBE, SPRED1, ITGB1, BAK1, THY1, VLDLR, MAP3K8, ARRB2, RAP2A, PKN1,
SH3BP5, FBH1, LCP2, MAGI3, GDF11, CCNT1, MAP3K3, ACADVL, CHP1, IFNE, EPGN, PDPK1, MAPRE3, DAB2, PKIB, DUSP18, AGT, RAPGEF4, MAP4K5, SOCS1, AIDA, FZD8, SAA1, TWIST1, IL23A,
EPHA4, CD36, IGF2, DNAJB11, STRADA, AKAP9, BMP10, CACTIN, SSR1, FNIP2, LYN, MAPK1, PRNP, TTN, NTRK2, CRIPTO, PELI2, SPRY1, CDC42, P2RY1, CAV1, SPRED3, MAP3K15, TNFAIP3, GNAI2,
STRAP, CCL21, FGFR3, DVL3, AIF1, CHRNA3, PRKAR1A, CCK, CBLC, APC, ANG, LAMTOR2, BMP8A, ADORA1, GPS2, CAMK2N1, FBXO7, PPM1E, SNF8, PDCD4, RGS14, CCL2, LRRN3, PAK1, SPTBN4,
TPX2, PSEN2, MAPKAPK3, IFNA2, TGFA, SYK, DDIT3, YWHAB, AKTIP, PTK6, PRKAG1, FRS2, MAP2K2, PML, PFN2, PLK1, BRAF, DUSP22, PRKD2, CCNG1, NKX3-1, TMEM102, MAS1, RAP2C, APOA1,
CHORDC1, DKK1, RICTOR, IFNA5, SFN, CDKN2C, TFAP4, CCNL2, ADCY5, RPTOR, ZBTB17, RELN, GFPT1, CDC25B, IFNB1, PRKAG2, HTR2A, WNT11, TARDBP, CCNB2, GDF10, DUSP7, TENM1, CD81, CDK5R2,
IFNA7, VEGFC, C3, KDR, PIK3CG, PIK3CB, NEURL1, CDC25A, SMAD4, ADRA2C, PRKAA1, CARD10, NEK10, CNTF, MLLT1, FGF2, SRPRA, GPS1, DBNL, MAP3K11, DVL2, BMP7, OSM, TNFRSF11A, PPP2R1A,
LATS1, ZEB2, THPO, XBP1, F2R, TAB1, CAMK1, IL24, MNAT1, NPTN, VTN, CKS1B, PSMD10, MAPK3, BCAR3, PKMYT1, PXN, WNT5A, BAX, RGS2, CDK7, RAPGEF3, DUSP5, CIB1, FLT3,
GDF15, MMD2, TSG101, RAP1A, LRRK1, SIRT2, SASH1, HSPA5, ROPN1L, ITGA5, INHBA, CCNB1, PRKDC, APOE, WFS1, CD40, ITGB1BP1, BMPER, IGFBP1, FZD5, PPIL4, PREB, HGF, IRAK1, HDAC3,
PAX6, SDC4, BMP6, ITLN1, SNX9, MDFIC, TRIB3, ELP4, PSRC1, MDFI, PKD2, TSPYL2, LPAR2, SLC11A1, CTDSPL, CSPG4, ANXA2, PLCG1, SOCS3, PBLD, PRKCD, PRKD1, PAQR3, ARAF, PLXNB2,
CD80, ABI1, RASGRP1, TADA3, LAT, SRC, CTF1, DUSP3, HAX1, KLHDC3, ADCYAP1, FECH, ADCY8, NPM1, CCNK, CRLF1, SLIT2, SFRP5, MYDGF, PPP1R15A, TRPT1, WNT7B, ILK, CAPRIN2, NDUFS4,
GADD45B, MEF2C, MAP3K14, EDNRB, ADRB2, PPP2R3C, IL34, CD44, CCN1, CTDSP2, PRKACB, ERRFI1, IFNA16, AKT1, GFRA2, BDKRB1, WNT1, CCL19, MAP2K5, ATF3, FIZ1, PROX1, AFAP1L2, SIRT1, IL11,
ASNS, GSK3B, EIF2AK3, LRP6, RGS4, EGFR, UNC119, CSNK2B, HFE, DUSP10, PSEN1, BMP2, FGF16, MAP2K1, MAP3K4, HACD3, BLM, TESC, DDX11, DIRAS3, MYADM, SMG8, ELP1, TREM2, ZP4,
KIRREL2, EHD4, PLA2G6, CD3E, NRK, SFRP2, APLP2, CXXC1, XDH, CLSPN, IFNK, TLR3, WNT9B, PPEF2, NEK1, RAD50, ADIPOQ, CAMK2N2, FLCN, YIF1A, BMP5, CASP3, IL3, AKAP13, HIPK2,
UBA52, IL13, CCNL1, TNIK, TNFRSF10A, CD74, STK3, SPHK1, MAPK14, PPP1R1A, DAB2IP, CCDC88A, KIF14, INHBC, NBN, RIPK2, ITGB2, FKBP1A, LRP4, MEN1, SMYD3, MYOCD, C5, BCCIP, SMAD7,
PROK1, KIT, CAMP, ERBB3, PTPN1, CCND1, DUSP9, GHRL, CKS2, DUSP14, CDK4, PRR5, PRKACA, DBF4B, LPAR1, NCKAP1L, ARFGAP1, TNFRSF4, PRKN, CCNA2, HES5, BDKRB2, MAP3K9, ZNF675, SMAD3,
THBS4, AKT2, ABL1, MAPKAPK5, CSF1R, ADRA2B, NRG3, CRKL, CHI3L1, ITGA1, IGF1, PDE6H, SAMSN1, ECT2, DUSP21, KDELR3, LTF, GBA1, HIPK3, SQSTM1, WWTR1, MAP2K6, MOB2, PARP16, DUSP26,
FGF4, CDK9, PPP2R5B, IL4, EDN1, CDKN1B, ARHGEF2, PINK1, SBK2, CRK, TOM1L1, UBASH3B, TAB2, MIF, INS, STRADB, WNT3A, SHC2, DUSP8, HGS, MAGED1, DMD, LCK, EIF2AK2, ALK,
WNK1, CSNK1D, RAPGEF1, DRD4, PLCL1, UBC, AVP, CAV3, MRE11, GREM1, VEGFA, SOCS5, MAP2K7, PILRB, CCNA1, GADD45G, MADD, SPRY2, GAB1, PLAUR, DUSP1, PDE4D, NF1, IL23R, RALB,
CCL5, UCHL1, MUC20, ATF6, CDON, PRKAB1, HSPA2, DUS2, ARL2BP, TGFBR1, TSC2, HSP90AB1, TNFSF11, PTEN, WIPI1, SHC1, SNCA, PDIA6, RABGEF1, HDGF, RAPGEF2, HRG, NOX4, TTK, KITLG,
CARTPT, JTB, ACVRL1, PRR5L, MAPK15, SERP1, MMD, NRAS, MET, NF2, ERN1, IBTK, PDGFRB, PDIA5, STK4, MBIP, IFNA6, TEK, CDK5RAP3, LAX1, IL6, ENG, MAP3K5, FGF19, SPAG9,
CCNE1, NR2F2, ANGPT1, NTF3, RGS3, RBPMS, ACSL1, TGFBR2, ERBB2, EDEM1, CAB39, SMPD1, DIRAS1, LEP, SOCS6, SNX25, CSK, SORL1, ERBB4, DDRGK1, MAP4K2, ADRA2A, STIL, ATP2B4, TP53,
CSF3, CDC25C, CCND3, DDR2, MBTPS2, MICAL1, AXIN1, SESN2, MAP3K21, HEXIM1, PPM1F, ATF4, UBE2B, SPRY4, CD4, NUP62, INPP5K, DLG1, PARD3, IRAK2, TNK2, DNAJA1, TLN1, PDE5A, PPP2CA,
MBTPS1, EPHA7, FLT1, DEPTOR, TRIB1, AKT1S1, IFT54, BMP8B, JUN, SEMA7A, ALS2, CRH, TRAF7, AJUBA, MAP3K19, TAOK2, SFRP1, NTRK3, MAP3K7, KIDINS220, IL31RA, TP73, PTPN6, HHEX, JAK2,
FGF18, S1PR2, GOSR2, TATDN2, PRKAR2B, MST1R, HMGCR, PIK3R6, PDGFA, GDF2, MUSK, CDK5, IL5, PDCL3, MARK2, CD109, INCA1, MAPK11, ELANE, CSF1, CXCL10, TAOK1, ADARB1, HUS1, PDGFB,
ADD1, CNKSR3, OPRD1, BAG4, VANGL2, TARBP2, NLRP12, PROM2, TRAF4, ACVR1B, TAB3, EGF, IGFBP3, LMNA, ZBED3, INHA, ADCY9, MAP2K3, SNX6, CAMKK2, ZP3, CCNQ, SEC31A, KNDC1, ACVR2B,
HSPB1, CALR, ADCY7, FKBP14, PIK3R5, RB1, DCTN1, CTDSP1, LDLRAD4, IFNL1, CLIP3, DUSP6, CARD14, CREBL2, IQGAP1, GNG3, PRKCE, PARK7, ADCY1, DUSP4, LRP5, MAVS, SERPINB3, TAF7, VAPB,
FGFR1, SPDYA, IFNA10, TGFB3, ZGPAT, CXCL8, RAF1, MAP3K13, RSPO1, ADAR, MAPK10, IGF1R, PRKAB2, GTF2H1, IL20, LRRK2, PRKCZ, CUL7, EDN3, DDIT4, THBS1, NHERF1, LATS2, GPRC5B, SPINK1,
IFNG, BDNF, NRG1, CCN2, EIF2S1, ENPP1, MAP3K2, FPR1, CEBPA, EMP2, CCNYL1, BIRC7, CDC37, BMP4, NODAL, CDKN3, ZFYVE28, RPS27A, F2, GMFG, IL6ST, CSF2, IRAK3, MT3, IQGAP3,
PTK2B, HYAL2, CCNY, BMP3, HTR2B, GDF1, ADCY6, PTPRJ, S100A12, IL18, ANGPT4, CCND2, GADD45A, FGF7, HYOU1, DUSP16, FNDC1, CDKN2A, TPP1, MAP4K1, DRD2, DAB1, MAP3K1, CLCF1, CDC6,
HEXIM2, FLT3LG, PDGFD, CDKN2D, C1QTNF2, HERC5, ADCY2, CD24, IFNW1, TNFRSF10B, CCNE2, NCK1, UCN, DAXX, DMTN, MVP, CXCR4, GH1, CEMIP, MUL1, EDNRA, LRP8, CDK1, CISH, CDKN2B,
TNFRSF14, PLPP3, PAK3, DNAJC10, NIBAN1, CCR7, ADCY3, NOG, BMP15, INSM1, HRC, ATP6V0D1, ICAM1, GSK3A, TNF, HES1, NTRK1, FGF10, GDF3, FABP4, MAP3K20, SMAD6, PRKCA, TLR9, GHR,
FBXW7, MMP9, TLR6, LACRT, FER, NOD2, INSR, GATA1, BRD4, TNFRSF1A, ACVR2A, LIF, ZFP91, MTOR, PTPN11, HPX, BMPR1A, TGFB2, CCNH, SEMA4D, GDF9, MAPK8IP1, PKIA, TXN, PBK,
DYNAP, IFNA8, ARRB1, TGFB1, ADAM9, TPD52L1, ERP29, CRIPAK, FZD1, AXIN2, DOK7, EPHA1, WNK3, FZD4, SYVN1, TAOK3, GDF7, PDGFC, PID1, ARR3, CCNB3, NGF, IFNA17, GNAQ, ATG14,
FNIP1, DVL1, RPS6KA4, ADAM17, BCL2, TSC1, CALCA, CDK5R1, PTPN2, CDK2AP1, MAD2L2, MAP3K10, LEFTY2, GRM4, GCG, MAP3K6, FZD10, NPFFR2, C5AR1, UBB, MAPKAPK2, IL12A, HSP90B1, IL12B, CCNC,
RAC1, PKIG, PROK2, IL1B, IL22RA2, PTPRC, SOCS2, DNAJB9, IFNA21, COPS8, GMFB, NRP1, CCNT2, YWHAG, IL21, PAK2, GRM1, IL2, MALT1, DUSP19, GAS6, CNPPD1, MSTN, RARRES2, RIPK3,
PPP1R1B, DBNDD2, GTPBP4, ACVR1, ISL1, FLT4, PIK3CA, ANKRD54, SRPRB, SENP2, SERTAD1, FAF1, PPP1R9B, RGCC, RPS6KA5, TBK1, DNAJC3, WEE2, PTK2, NCK2, CACUL1, PLCE1, KIRREL1, ITGB3, MLST8,
PMEPA1, RACK1, SOCS7, MAPK9, FGR, ACE, IFNA4, TLR4, LPAR3, IMPACT, DOCK7, IL15, SOX9, SOCS4, PHIP, CDKN1A, GPD1L, INPP5J, GPER1, ADAM8, RB1CC1, P2RX7, PKD1, PLCL2, PIN1,
GRM5, KRAS, IFNA14, IKBKG, AVPI1, APP, FGF1, STK38, TBX1, SLC27A1, DUSP2, PYDC1
